PMC10919760__F3
Homo sapiens, Harmonizome dataset PFOCR Pathway Figure Associations 2024

Targeted and immunotherapeutic agents screened in GC PDX and PDO models (Pathway Figure Optical Character Recognition, )

Study: PMC10919760
Link: https://pfocr.wikipathways.org/figures/PMC10919760__F3.html
Set type: pathway
Association: protein-pathway associations extracted from figures in published literature
Measurement: association by literature curation

Genes (18):
- APC (APC regulator of Wnt signaling pathway)
- ATR (ATR checkpoint kinase)
- CA3 (carbonic anhydrase 3)
- EGFR (epidermal growth factor receptor)
- FGFR2 (fibroblast growth factor receptor 2)
- GLI1 (GLI family zinc finger 1)
- GLI2 (GLI family zinc finger 2)
- GLI3 (GLI family zinc finger 3)
- HGF (hepatocyte growth factor)
- KIF7 (kinesin family member 7)
- LRP5 (LDL receptor related protein 5)
- LRP6 (LDL receptor related protein 6)
- MST1 (macrophage stimulating 1)
- SMO (smoothened, frizzled class receptor)
- SUFU (SUFU negative regulator of hedgehog signaling)
- TSC1 (TSC complex subunit 1)
- TSC2 (TSC complex subunit 2)
- WEE1 (WEE1 G2 checkpoint kinase)
